Organism: Homo sapiens
Source: Harmonizome dataset DISEASES Text-mining Gene-Disease Association Evidence Scores
Set type: disease
Association: gene-disease associations from automated text-mining of biomedical literature
Measurement: association by text-mining

Genes (94):
- CRP (C-reactive protein)
- SMUG1 (single-strand-selective monofunctional uracil-DNA glycosylase 1)
- PRTN3 (proteinase 3)
- IL6 (interleukin 6)
- CD4 (CD4 molecule)
- CD68 (CD68 molecule)
- MPO (myeloperoxidase)
- PCDHA10 (protocadherin alpha 10)
- ALPG (alkaline phosphatase, germ cell)
- ALPP (alkaline phosphatase, placental)
- ALPL (alkaline phosphatase, biomineralization associated)
- BLOC1S6 (biogenesis of lysosomal organelles complex 1 subunit 6)
- HLA-DRB1 (major histocompatibility complex, class II, DR beta 1)
- VWF (von Willebrand factor)
- HLA-DRB4 (major histocompatibility complex, class II, DR beta 4)
- HP (haptoglobin)
- GSAP (gamma-secretase activating protein)
- HPR (haptoglobin-related protein)
- CD83 (CD83 molecule)
- HLA-DRB5 (major histocompatibility complex, class II, DR beta 5)
- IL6R (interleukin 6 receptor)
- TLR4 (toll like receptor 4)
- IGSF6 (immunoglobulin superfamily member 6)
- IL1B (interleukin 1 beta)
- FCGR3B (Fc gamma receptor IIIb)
- GCNA (germ cell nuclear acidic peptidase)
- TNF (tumor necrosis factor)
- SCPEP1 (serine carboxypeptidase 1)
- CD79A (CD79a molecule)
- ICAM1 (intercellular adhesion molecule 1)
- CYCS (cytochrome c, somatic)
- HLA-DQB3 (major histocompatibility complex, class II, DQ beta 3)
- TIMM13 (translocase of inner mitochondrial membrane 13)
- TNFRSF1B (TNF receptor superfamily member 1B)
- IRAK1 (interleukin 1 receptor associated kinase 1)
- KLRB1 (killer cell lectin like receptor B1)
- FAM167A (family with sequence similarity 167 member A)
- S100A12 (S100 calcium binding protein A12)
- VDAC2 (voltage dependent anion channel 2)
- IL2 (interleukin 2)
- POMC (proopiomelanocortin)
- TLR5 (toll like receptor 5)
- IL1RN (interleukin 1 receptor antagonist)
- TUBGCP4 (tubulin gamma complex component 4)
- CCL19 (C-C motif chemokine ligand 19)
- IL12RB2 (interleukin 12 receptor subunit beta 2)
- FSCN3 (fascin actin-bundling protein 3)
- BANK1 (B cell scaffold protein with ankyrin repeats 1)
- S100A9 (S100 calcium binding protein A9)
- FTH1 (ferritin heavy chain 1)
- IL2RA (interleukin 2 receptor subunit alpha)
- FSCN2 (fascin actin-bundling protein 2, retinal)
- TDG (thymine DNA glycosylase)
- TLR7 (toll like receptor 7)
- SNRNP70 (small nuclear ribonucleoprotein U1 subunit 70)
- SELE (selectin E)
- CCL21 (C-C motif chemokine ligand 21)
- TCF12 (transcription factor 12)
- SNRPA (small nuclear ribonucleoprotein polypeptide A)
- CCR6 (C-C motif chemokine receptor 6)
- SULT2A1 (sulfotransferase family 2A member 1)
- MMP9 (matrix metallopeptidase 9)
- MMP2 (matrix metallopeptidase 2)
- IL17A (interleukin 17A)
- STAT4 (signal transducer and activator of transcription 4)
- NOCT (nocturnin)
- S100A8 (S100 calcium binding protein A8)
- NLRP1 (NLR family pyrin domain containing 1)
- FSCN1 (fascin actin-bundling protein 1)
- APOH (apolipoprotein H)
- VCL (vinculin)
- CD58 (CD58 molecule)
- TLR9 (toll like receptor 9)
- ELANE (elastase, neutrophil expressed)
- CTSG (cathepsin G)
- BLK (BLK proto-oncogene, Src family tyrosine kinase)
- SELP (selectin P)
- CCL2 (C-C motif chemokine ligand 2)
- EHF (ETS homologous factor)
- RORC (RAR related orphan receptor C)
- IGLL5 (immunoglobulin lambda like polypeptide 5)
- CCL4 (C-C motif chemokine ligand 4)
- TIMP1 (TIMP metallopeptidase inhibitor 1)
- PTPN22 (protein tyrosine phosphatase non-receptor type 22)
- GRHL1 (grainyhead like transcription factor 1)
- FBLIM1 (filamin binding LIM protein 1)
- CCR5 (C-C motif chemokine receptor 5)
- NUMB (NUMB endocytic adaptor protein)
- DLL1 (delta like canonical Notch ligand 1)
- KRT15 (keratin 15)
- CLEC4C (C-type lectin domain family 4 member C)
- NDUFS2 (NADH:ubiquinone oxidoreductase core subunit S2)
- IFNG (interferon gamma)
- HLA-DQA1 (major histocompatibility complex, class II, DQ alpha 1)

Set: temporal arteritis
OMIM mapping confirmed by DO. [LS]. (Human Disease Ontology, DOID_13375)
